# PMC6750256-NIHMS1534152-supplement-7.xlsx-Gene List-Expression Up

Organism: Homo sapiens
Source: Enrichr library Rummagene signatures
Set type: gene sets mined from supplementary tables of open-access papers
Resource: https://rummagene.com/

Labelled up (563):
ABCA1, ABHD17C, ABHD2, ABHD3, ACAA2, ACKR3, ACO1, ADGRG1, ADRA1A, AEN, AFF1, AFF4, AK3, AK4, AK4P3, AKAP13, AKR1C1, AKR1C2, AKR1C3, AKR1C4, AMOT, ANO6, ANTXR2, APOE, ARHGAP18,
ARHGAP42, ARHGAP45, ARHGAP5, ARHGAP6, ARHGEF26, ARID3A, ARID5A, ARID5B, ARMCX6, ARRDC3, ASAP3, ATOH8, ATP10D, ATP6V0E1, AXL, BAG3, BCCIP, BCL2L11, BCL6, BIRC3, BMP2K, BMPR1A, BMPR1B, BTG1, BTG3,
C1QL1, C1R, C2CD4A, C5AR1, CA12, CA13, CACHD1, CACTIN, CADM1, CANX, CAPN15, CARD14, CARMIL1, CASP7, CBFB, CCDC102A, CCDC18, CCDC78, CCDC8, CCIN, CCNG1, CD14, CD274, CD300A, CD302,
CD4, CD59, CD63, CD99, CDC42EP4, CDKN1A, CEBPB, CHPT1, CHRDL1, CHST11, CHSY1, CLDN10, CLU, CMTM6, CNN3, CNOT6, CPNE3, CSF2RB, CSTB, CTSC, CXCL16, CYP4F11, CYP4F12, CYP4F2, DBH,
DDAH2, DERL1, DHRS3, DHX34, DISP3, DNAJB1, DNAJC3, DNALI1, DNLZ, DNMBP, DNPEP, DOCK7, DPY19L3, DPYSL3, DSC2, DSE, DTNA, DYRK3, DZIP1L, EDA, EFNB1, EHBP1L1, EHD4, EIF3F, EIF4EBP1,
EMILIN1, EMP1, EMP3, EMX2, ENAH, EPHA8, EPS8, EPS8L1, ERLIN1, ERLIN2, EVC2, EYA2, EZR, F2R, FAAP20, FAH, FAM107A, FAM161A, FAS, FBXO30, FBXO8, FCGR2A, FEM1C, FERMT2, FERMT3,
FGD4, FGD6, FGF11, FGF2, FGFRL1, FGL1, FHOD1, FKBP10, FKBP14, FLNA, FNDC3A, FNDC3B, FOXJ1, FPR1, FTL, FZD1, GABRA2, GABRE, GADD45G, GALM, GEM, GHR, GJA1, GLIS3, GNA12,
GNA13, GNAI3, GNG12, GNG5, GNG5B, GOLM1, GPC4, GPR137B, GRAMD2A, GRTP1, GTF2F2, GTF3C6, GXYLT1, H2AC12, H2AC4, H2AC8, H2BC11, H2BC18, H2BC5, H3C13, H3C14, H3C15, HAS2, HCLS1, HCN4,
HGF, HIC1, HIF1A, HMOX1, HSF1, HSPB1, HYCC1, IDH1, IFITM2, IFITM3, IFNAR1, IFRD1, IGFBP5, IKBIP, IL17RB, IL33, IL6ST, INO80D, INTU, IPMK, ITGAV, ITGB5, ITPRIP, JUN, KCNE4,
KCNK13, KCNN3, KCTD6, KDM1B, KDM3A, KIF7, KLB, KLF5, KLHL21, KLHL6, L3MBTL3, LACTB, LAPTM4A, LCA5, LCP1, LGALS3, LHFPL1, LHX2, LILRA1, LILRA2, LILRA3, LILRA4, LILRA6, LILRB1, LILRB2,
LILRB5, LIMD1, LIMS1, LONRF3, LPIN1, LPP, LRIF1, LRRIQ1, LSP1, LTBR, LYN, LYPD1, LYPLAL1, MAFF, MAML2, MAOA, MAP2K3, MAP7D3, MAPKAPK2, MAPKAPK3, MARCHF3, MCC, MCL1, MDFIC, MDK,
ME1, MERTK, MEX3A, MEX3D, MGST1, MID1, MKNK2, MMP19, MNDA, MOB1A, MOB1B, MPZL1, MR1, MSN, MT1X, MT2A, MTMR11, MXD1, MYCL, MYCLP1, MYH7, MYO1F, N4BP2, NABP1, NADK2,
NCBP1, NCBP2, NCBP2L, NECTIN2, NEK6, NFAM1, NFIL3, NFKB2, NFKBIZ, NHS, NOTCH2, NOXRED1, NQO1, NR2E1, NT5C2, NTSR2, NUDT17, NUFIP2, NUP210L, NUP98, NUPR1, NXN, OPHN1, OSBPL11, OTUD4,
P3H2, P4HA1, PABPC4, PALLD, PAPOLA, PARD3, PARVG, PBXIP1, PDE4DIP, PDLIM3, PDLIM5, PEA15, PHF21B, PHLDA1, PKN2, PKNOX1, PLAUR, PLB1, PLCB3, PLCE1, PLEKHA4, PLEKHF2, PLOD1, PLOD2, PLSCR1,
PLSCR4, PLTP, PLXNB2, PM20D2, PNP, PNRC2, POR, PPIL4, PPP1R14B, PPP1R16A, PPP1R18, PPP1R3B, PROS1, PSD4, PTAR1, PTBP1, PTBP3, PTPN13, PTPRZ1, PTTG1IP, PXN, PYCR1, PYGL, PYGO1, PYHIN1,
RAB13, RAB20, RAB29, RAB31, RAB8B, RAMP1, RASGEF1B, RASSF8, RAVER2, RBM12B, RBM47, RDH10, RELA, RFLNB, RFNG, RFX2, RHOBTB3, RHOC, RHPN2, RHPN2P1, RIT1, RNF122, RP2, RPL28, RPN2,
RPS19, RPS20, RREB1, RUBCNL, RUNX1, RXRA, S100A10, S100A16, S1PR1, SAMD8, SARDH, SAT1, SBF2, SBNO2, SDC1, SDC2, SEC61A1, SERP1, SESN2, SFMBT2, SGSH, SH2D4A, SH3GLB1, SH3TC1, SHC1,
SIRAL1, SLC12A7, SLC16A3, SLC16A9, SLC1A3, SLC1A4, SLC1A5, SLC25A1, SLC25A20, SLC25A43, SLC2A12, SLC3A2, SLC44A3, SLC5A2, SLC7A11, SLC7A2, SMAD1, SMG6, SMIM15, SMO, SMURF2, SNRPG, SNRPGP15, SOAT1, SOX6,
SPI1, SPPL2A, SPRED1, SPRY1, SPTLC3, SPTY2D1, SRGAP1, SRI, SRSF10, SSC4D, STAT3, STK17B, STOM, STON2, STXBP4, STYXL1, SWAP70, SYT17, SYTL3, TCEA3, TCEAL9, TCIRG1, TEAD1, TENT5C, TGFB1,
TGFB2, TGFBR3, TGIF1, THAP2, THBS1, TLE1, TLR4, TMC5, TMED10, TMED5, TMEM167B, TMEM176A, TMEM26, TMEM47, TMOD3, TNFAIP3, TNFRSF10A, TNFRSF10B, TNFRSF10C, TNFRSF10D, TNFRSF11B, TNFRSF1A, TNFSF13B, TNIP2, TOPORS,
TOR1AIP2, TOR1B, TP53BP2, TPD52L1, TPD52L2, TPRG1, TRAF3IP2, TRIM25, TRPS1, TSPAN4, TSPAN6, TTC23, TUBB2B, TUBB6, TXLNA, TXNL4B, TXNRD1, UBAP2, UBE2H, UBE2I, UBTD1, UCP2, UGDH, UQCC3, UQCC5,
USP39, USP42, USP53, VASP, VIM, WBP1L, WDR1, WDR62, WDR73, WEE1, WLS, WNT9B, WSCD1, WWTR1, XPO1, YAP1, ZBTB1, ZBTB10, ZBTB42, ZC3H12A, ZC3HAV1, ZFAND6, ZFP36L1, ZFR, ZMYM1,
ZNF117, ZNF217, ZNF490, ZNF516, ZNF579, ZNF595, ZNF708, ZNF716, ZNF718, ZNF726, ZNF728, ZNF732, ZNF90

Study: PMC6750256
